PC(18:1(9Z)/20:2(11Z,14Z))
Homo sapiens, Harmonizome dataset HMDB Metabolites of Enzymes

Link: http://www.hmdb.ca/metabolites/HMDB08111
Set type: metabolite
Association: protein-metabolite associations by manual literature curation
Measurement: association by literature curation

Genes (77):
- ABCB4 (ATP binding cassette subfamily B member 4)
- APOA5 (apolipoprotein A5)
- ARFGAP1 (ARF GTPase activating protein 1)
- ATP10A (ATPase phospholipid transporting 10A (putative))
- ATP10B (ATPase phospholipid transporting 10B (putative))
- ATP10D (ATPase phospholipid transporting 10D (putative))
- ATP11A (ATPase phospholipid transporting 11A)
- ATP11B (ATPase phospholipid transporting 11B (putative))
- ATP11C (ATPase phospholipid transporting 11C (ATP11C blood group))
- ATP8A1 (ATPase phospholipid transporting 8A1)
- ATP8A2 (ATPase phospholipid transporting 8A2)
- ATP8B1 (ATPase phospholipid transporting 8B1)
- ATP8B2 (ATPase phospholipid transporting 8B2)
- ATP8B3 (ATPase phospholipid transporting 8B3)
- ATP8B4 (ATPase phospholipid transporting 8B4 (putative))
- ATP9A (ATPase phospholipid transporting 9A)
- BDH1 (3-hydroxybutyrate dehydrogenase 1)
- CEPT1 (choline/ethanolamine phosphotransferase 1)
- CHKA (choline kinase alpha)
- CHPT1 (choline phosphotransferase 1)
- CLC (Charcot-Leyden crystal galectin)
- LCAT (lecithin-cholesterol acyltransferase)
- LPCAT1 (lysophosphatidylcholine acyltransferase 1)
- LPCAT2 (lysophosphatidylcholine acyltransferase 2)
- LPCAT3 (lysophosphatidylcholine acyltransferase 3)
- LRAT (lecithin retinol acyltransferase)
- LYPLA1 (lysophospholipase 1)
- LYPLA2 (lysophospholipase 2)
- MOGAT2 (monoacylglycerol O-acyltransferase 2)
- PCTP (phosphatidylcholine transfer protein)
- PCYT1A (phosphate cytidylyltransferase 1A, choline)
- PCYT1B (phosphate cytidylyltransferase 1B, choline)
- PEBP1 (phosphatidylethanolamine binding protein 1)
- PEBP4 (phosphatidylethanolamine binding protein 4)
- PEMT (phosphatidylethanolamine N-methyltransferase)
- PITPNA (phosphatidylinositol transfer protein alpha)
- PITPNB (phosphatidylinositol transfer protein beta)
- PITPNM1 (phosphatidylinositol transfer protein membrane associated 1)
- PITPNM2 (phosphatidylinositol transfer protein membrane associated 2)
- PITPNM3 (PITPNM family member 3)
- PLA2G10 (phospholipase A2 group X)
- PLA2G12A (phospholipase A2 group XIIA)
- PLA2G12B (phospholipase A2 group XIIB)
- PLA2G15 (phospholipase A2 group XV)
- PLA2G1B (phospholipase A2 group IB)
- PLA2G2A (phospholipase A2 group IIA)
- PLA2G2C (phospholipase A2 group IIC)
- PLA2G2D (phospholipase A2 group IID)
- PLA2G2E (phospholipase A2 group IIE)
- PLA2G2F (phospholipase A2 group IIF)
- PLA2G3 (phospholipase A2 group III)
- PLA2G4A (phospholipase A2 group IVA)
- PLA2G4B (phospholipase A2 group IVB)
- PLA2G4C (phospholipase A2 group IVC)
- PLA2G4D (phospholipase A2 group IVD)
- PLA2G4E (phospholipase A2 group IVE)
- PLA2G4F (phospholipase A2 group IVF)
- PLA2G5 (phospholipase A2 group V)
- PLA2G6 (phospholipase A2 group VI)
- PLB1 (phospholipase B1)
- PLCD3 (phospholipase C delta 3)
- PLD1 (phospholipase D1)
- PLD2 (phospholipase D2)
- PLD3 (phospholipase D family member 3)
- PLD4 (phospholipase D family member 4)
- PLD6 (phospholipase D family member 6)
- PLSCR1 (phospholipid scramblase 1)
- PLSCR2 (phospholipid scramblase 2)
- PLSCR3 (phospholipid scramblase 3)
- PLSCR4 (phospholipid scramblase 4)
- PLSCR5 (phospholipid scramblase family member 5)
- PLTP (phospholipid transfer protein)
- PNPLA6 (patatin like domain 6, lysophospholipase)
- PTDSS1 (phosphatidylserine synthase 1)
- SCGB1A1 (secretoglobin family 1A member 1)
- SGMS1 (sphingomyelin synthase 1)
- SGMS2 (sphingomyelin synthase 2)
